InterPro Predicted Protein Domain Annotations
Organism: Homo sapiens
Source: Harmonizome
Protein domains predicted for gene products based on sequence similarity to known domain signatures

C1GALT1-specific chaperone 1: C1GALT1C1
Transient receptor potential channel, canonical 4: TRPC4
Pre-mRNA splicing factor PRP21-like protein: SF3A1
Molybdenum cofactor biosynthesis, conserved site: GPHN
Neural retina-specific leucine zipper protein: NRL
Cor1/Xlr/Xmr family: FAM9A, FAM9B, FAM9C, SYCP3
Fructose-1,6-bisphosphatase class 1/Sedoheputulose-1,7-bisphosphatase: FBP1, FBP2
Ureohydrolase, manganese-binding site: AGMAT, ARG1, ARG2
Antistasin-like domain: CRIM1
HMG box A DNA-binding domain, conserved site: HMGB1, HMGB2, HMGB3
Sugar phosphate transporter: SLC37A1, SLC37A2, SLC37A3, SLC37A4
Centromere protein Cenp-F, leucine-rich repeat-containing domain: CENPF
Axin beta-catenin binding: AXIN1, AXIN2
Peptide N glycanase, PAW domain: NGLY1
Uncharacterised conserved protein UCP010045, transmembrane eukaryotic: EMC3
PIK-related kinase, FATC: ATM, ATR, MTOR, PRKDC, SMG1, TRRAP
Amyotrophic lateral sclerosis 2 chromosomal region candidate gene 12 protein: FLACC1
NADH dehydrogenase [ubiquinone] (complex I), alpha subcomplex, subunit 2: NDUFA2
Interleukin-20: IL20
UNC-45/Ring assembly protein 3: UNC45A, UNC45B
Cdk-activating kinase assembly factor MAT1, centre: MNAT1
RNA polymerase Rpb1, domain 5: POLR1A, POLR2A, POLR3A
Surfactant-associated polypeptide: SFTPC
E3 ubiquitin-protein ligase SINA like: ZSWIM9, SIAH1, SIAH2, SIAH3
Interferon gamma receptor, poxvirus/mammal: IFNGR1
Uncharacterised protein family UPF0572: PRR23A, PRR23B, PRR23C, PRR23D1
Beta-galactosidase 1-like: GLB1, GLB1L, GLB1L2, GLB1L3
L-Aspartase-like: ADSL, ASL, FH, HAL
Thymidine/pyrimidine-nucleoside phosphorylase: TYMP
Palmitoyltransferase ZDHHC15: ZDHHC15
